# negative regulation of fibroblast apoptotic process

Organism: Mus musculus
Source: Gene Ontology annotations
Aspect: biological process
Evidence codes: IDA direct assay; IEA electronic annotation; IMP mutant phenotype; ISO sequence orthology; ISS sequence or structural similarity

Any process that stops, prevents or reduces the frequency, rate or extent of fibroblast apoptotic process.

Genes annotated directly (9):
- Api5 (apoptosis inhibitor 5): acts upstream of or within, IDA (negatively regulates fibroblast apoptotic process) PMID:9307294
- Cfdp1 (craniofacial development protein 1): acts upstream of or within, IDA (negatively regulates fibroblast apoptotic process) PMID:12153613
- Chd8 (chromodomain helicase DNA binding protein 8): acts upstream of or within, IDA PMID:19151705
- Ddias (DNA damage-induced apoptosis suppressor): acts upstream of or within, IMP (negatively regulates fibroblast apoptotic process) PMID:17515607
- Gas6 (growth arrest specific 6): involved in, ISS; IEA; ISO
- Pik3ca (phosphatidylinositol-4,5-bisphosphate 3-kinase catalytic subunit alpha): acts upstream of or within, IDA PMID:15192701
- Pik3cg (phosphatidylinositol-4,5-bisphosphate 3-kinase catalytic subunit gamma): acts upstream of or within, IDA PMID:15192701
- Sfrp1 (secreted frizzled-related protein 1): involved in, IEA; ISO
- Sirt1 (sirtuin 1): involved in, ISO

Identifier: GO:2000270
Parent terms: is a negative regulation of apoptotic process; is a regulation of fibroblast apoptotic process
Regulates: negatively regulates fibroblast apoptotic process
